atrial heart septal defect 3
Caenorhabditis elegans, Alliance of Genome Resources disease annotations

An atrial heart septal defect type 3 that has material basis in heterozygous mutation in the myosin heavy chain-6 gene (MYH6) on chromosome 14q12.

Identifier: DOID:0110108
Synonyms: ASD3; atrial septal defect 3
Parent terms: is a atrial heart septal defect; is a genetic disease
Evidence codes: IEA electronic annotation

Associated genes (3):
- myo-5 (MYOsin heavy chain structural genes): implicated via orthology, IEA based on MYH6 (Hsa)
- myo-2 (Myosin-2): implicated via orthology, IEA based on MYH6 (Hsa)
- unc-54 (Myosin-4): implicated via orthology, IEA based on MYH6 (Hsa)
